Structure: ABplapppaa
Species: Caenorhabditis elegans
Database: Alliance of Genome Resources curated wild-type expression
Description: embryonic cell
Identifier: WBbt:0005935
Parent terms: is a embryonic cell

Genes expressed here (4):
- elt-6 (Transcription factor elt-6): (Nematoda Life Stage, in situ reporter) PMID:11532911
- ten-1 (EGF-like domain-containing protein;Teneurin-1;Tox-GHH domain-containing protein): (Nematoda Life Stage, in situ reporter) PMID:15936327
- egl-18 (Putative transcription factor egl-18): (Nematoda Life Stage, in situ reporter) PMID:11532911
- hlh-14 (Helix-loop-helix protein 14): (Nematoda Life Stage, in situ reporter) PMID:14627726
